cellular response to amino acid starvation (GO:0034198)
Drosophila melanogaster, FlyEnrichr library GO Biological Process 2018

Set type: genes annotated to a Gene Ontology biological process

Genes (14):
- Nup44A (Nucleoporin at 44A)
- Iml1 (Increased minichromosome loss 1)
- Sec16 (Secretory 16)
- Nprl2 (Nitrogen permease regulator-like 2)
- foxo (forkhead box, sub-group O)
- Wdr24 (WD repeat domain 24)
- mio (missing oocyte)
- Vps15 (Vacuolar protein sorting 15)
- Wdr59 (WD repeat domain 59)
- Rel (Relish)
- Erk7 (Extracellularly regulated kinase 7)
- Nprl3 (Nitrogen permease regulator-like 3)
- CG12384 (uncharacterized protein)
- Sesn (Sestrin)
